Organism: Homo sapiens
Source: DGIdb

Targets (82):
- ABCC1 (ATP binding cassette subfamily C member 1 (ABCC1 blood group)): PharmGKB
- ABCC10 (ATP binding cassette subfamily C member 10): PharmGKB
- ABCC6 (ATP binding cassette subfamily C member 6): PharmGKB
- ABCG2 (ATP binding cassette subfamily G member 2 (JR blood group)): PharmGKB
- ACSS2 (acyl-CoA synthetase short chain family member 2): PharmGKB
- ADAMTSL4-AS1 (ADAMTSL4 antisense RNA 1): NCI
- AKR1C3 (aldo-keto reductase family 1 member C3): PharmGKB
- ATP7A (ATPase copper transporting alpha): PharmGKB
- BAX (BCL2 associated X, apoptosis regulator): NCI
- BCL2 (BCL2 apoptosis regulator): TdgClinicalTrial
- BIRC5 (baculoviral IAP repeat containing 5): ClearityFoundationBiomarkers
- BRD4 (bromodomain containing 4): NCI
- CD44 (CD44 molecule (IN blood group)): CIViC
- CHST3 (carbohydrate sulfotransferase 3): PharmGKB
- CYP1A1 (cytochrome P450 family 1 subfamily A member 1): PharmGKB
- CYP2A6 (cytochrome P450 family 2 subfamily A member 6): PharmGKB
- CYP4B1 (cytochrome P450 family 4 subfamily B member 1): PharmGKB
- DDIT3 (DNA damage inducible transcript 3): NCI
- EPHX1 (epoxide hydrolase 1): PharmGKB
- ERBB2 (erb-b2 receptor tyrosine kinase 2): CIViC
- ERBB3 (erb-b2 receptor tyrosine kinase 3): PharmGKB
- ESR1 (estrogen receptor 1): FDA, PharmGKB
- ESR2 (estrogen receptor 2): PharmGKB
- FBXW7 (F-box and WD repeat domain containing 7): JAX-CKB
- FGFR1 (fibroblast growth factor receptor 1): CIViC, JAX-CKB
- FGFR3 (fibroblast growth factor receptor 3): JAX-CKB
- FOLH1 (folate hydrolase 1): inhibitor; CancerCommons, ClearityFoundationClinicalTrial
- GAS6 (growth arrest specific 6): CIViC
- GSTM1 (glutathione S-transferase mu 1): NCI
- GSTP1 (glutathione S-transferase pi 1): NCI
- HNF4A (hepatocyte nuclear factor 4 alpha): PharmGKB
- HRAS (HRas proto-oncogene, GTPase): NCI
- IGF2 (insulin like growth factor 2): CIViC
- KLK3 (kallikrein related peptidase 3): NCI
- KRAS (KRas proto-oncogene, GTPase): CGI, CIViC
- MAP3K1 (mitogen-activated protein kinase kinase kinase 1): PharmGKB
- MDM4 (MDM4 regulator of p53): PharmGKB
- MUC16 (mucin 16, cell surface associated): NCI
- NAT2 (N-acetyltransferase 2): PharmGKB
- NR1I2 (nuclear receptor subfamily 1 group I member 2): PharmGKB
- NR1I3 (nuclear receptor subfamily 1 group I member 3): PharmGKB
- ORM2 (orosomucoid 2): PharmGKB
- PGP (phosphoglycolate phosphatase): ClearityFoundationBiomarkers
- PGR (progesterone receptor): FDA, PharmGKB
- PIK3CA (phosphatidylinositol-4,5-bisphosphate 3-kinase catalytic subunit alpha): JAX-CKB, PharmGKB
- PPARD (peroxisome proliferator activated receptor delta): PharmGKB
- PPCDC (phosphopantothenoylcysteine decarboxylase): PharmGKB
- PRDX4 (peroxiredoxin 4): PharmGKB
- PTEN (phosphatase and tensin homolog): JAX-CKB
- RAF1 (Raf-1 proto-oncogene, serine/threonine kinase): PharmGKB
- RNF8 (ring finger protein 8): PharmGKB
- RPL13 (ribosomal protein L13): PharmGKB
- RXRA (retinoid X receptor alpha): PharmGKB
- SLC10A2 (solute carrier family 10 member 2): PharmGKB
- SLCO1B1 (solute carrier organic anion transporter family member 1B1): NCI, PharmGKB
- SNORD68 (small nucleolar RNA, C/D box 68): PharmGKB
- SOD2 (superoxide dismutase 2): PharmGKB
- SPG7 (SPG7 matrix AAA peptidase subunit, paraplegin): PharmGKB
- STK11 (serine/threonine kinase 11): CGI, CIViC
- SULT1C4 (sulfotransferase family 1C member 4): PharmGKB
- TLE3 (TLE family member 3, transcriptional corepressor): ClearityFoundationBiomarkers
- TP53 (tumor protein p53): CIViC, JAX-CKB
- TUB (TUB bipartite transcription factor): TTD
- TUBA1A (tubulin alpha 1a): inhibitor; ChEMBL
- TUBA1B (tubulin alpha 1b): inhibitor; ChEMBL
- TUBA1C (tubulin alpha 1c): inhibitor; ChEMBL
- TUBA3C (tubulin alpha 3c): inhibitor; ChEMBL
- TUBA3E (tubulin alpha 3e): inhibitor; ChEMBL
- TUBA4A (tubulin alpha 4a): inhibitor; ChEMBL
- TUBB (tubulin beta class I): inhibitor; ChEMBL, GuideToPharmacology
- TUBB1 (tubulin beta 1 class VI): inhibitor; ChEMBL, TEND, TdgClinicalTrial
- TUBB2A (tubulin beta 2A class IIa): inhibitor; ChEMBL
- TUBB2B (tubulin beta 2B class IIb): inhibitor; ChEMBL
- TUBB3 (tubulin beta 3 class III): inhibitor; ChEMBL, ClearityFoundationBiomarkers
- TUBB4A (tubulin beta 4A class IVa): inhibitor; ChEMBL
- TUBB4B (tubulin beta 4B class IVb): inhibitor; ChEMBL
- TUBB6 (tubulin beta 6 class V): inhibitor; ChEMBL
- TUBB8 (tubulin beta 8 class VIII): inhibitor; ChEMBL
- VAC14 (VAC14 component of PIKFYVE complex): PharmGKB
- XRCC1 (X-ray repair cross complementing 1): CIViC
- XRCC3 (X-ray repair cross complementing 3): PharmGKB
- XRCC4 (X-ray repair cross complementing 4): PharmGKB

Compound: DOCETAXEL ANHYDROUS
